Organism: Homo sapiens
Source: miEAA, miRWalk GO mature

microRNAs (16):
hsa-let-7a-5p, hsa-let-7b-5p, hsa-miR-100-5p, hsa-miR-103a-3p, hsa-miR-10a-5p, hsa-miR-125b-5p, hsa-miR-155-5p, hsa-miR-16-5p, hsa-miR-18a-3p, hsa-miR-192-5p, hsa-miR-215-5p, hsa-miR-331-3p, hsa-miR-3909, hsa-miR-423-5p, hsa-miR-484, hsa-miR-671-3p

microRNA set: GO0000177 cytoplasmic exosome rnase complex
